# PRRT3

Organism: Homo sapiens
Source: miEAA, miRTarBase mature

microRNAs (12):
hsa-miR-4639-3p, hsa-miR-3655, hsa-miR-375-3p, hsa-miR-7-5p, hsa-miR-8055, hsa-miR-4294, hsa-miR-6794-3p, hsa-miR-6879-3p, hsa-miR-6864-3p, hsa-miR-129-5p, hsa-miR-1304-3p, hsa-miR-3672
